neurodevelopmental disorder with hypotonia and speech delay
Mus musculus, Alliance of Genome Resources disease annotations

A syndrome characterized by global developmental delay, impaired intellectual development with poor or absent speech, and fine and gross motor delay that has material basis in heterozygous or compound heterozygous mutation in the EIF4A2 gene on chromosome 3q27.3.

Identifier: DOID:0070512
Synonyms: NEDHSS; NEURODEVELOPMENTAL DISORDER WITH HYPOTONIA AND SPEECH DELAY, WITH OR WITHOUT SEIZURES
Parent terms: is a autosomal genetic disease; is a epilepsy; is a syndrome; is a Neurodevelopmental Disorders
Evidence codes: IEA electronic annotation

Associated genes (1):
- Eif4a2 (eukaryotic translation initiation factor 4A2): implicated via orthology, IEA based on EIF4A2 (Hsa)
